positive regulation of STAT cascade (GO:1904894)
Drosophila melanogaster, FlyEnrichr library GO Biological Process 2018

Set type: genes annotated to a Gene Ontology biological process

Genes (10):
- Ciz1 (Ciz1 zinc finger protein)
- BRWD3 (BRWD3)
- CycD (Cyclin D)
- CycE (Cyclin E)
- Cdk4 (Cyclin-dependent kinase 4)
- Imp (IGF-II mRNA-binding protein)
- Cnot4 (CCR4-NOT transcription complex subunit 4)
- Cdk2 (Cyclin-dependent kinase 2)
- asrij (asrij)
- Prx4 (Peroxiredoxin 4)
